RFX1
Homo sapiens, Harmonizome dataset Pathway Commons Protein-Protein Interactions

regulatory factor X, 1 (influences HLA class II expression). This gene is a member of the regulatory factor X gene family, which encodes transcription factors that contain a highly-conserved winged helix DNA binding domain. The protein encoded by this gene is structurally related to regulatory factors X2, X3, X4, and X5. It is a transcriptional activator that can bind DNA as a monomer or as a heterodimer with RFX family members X2, X3, and X5, but not with X4. This protein binds to the X-boxes of MHC class II genes and is essential for their expression. Also, it can bind to an inverted repeat that is required for expression of hepatitis B virus genes. [provided by RefSeq, Jul 2008] (NCBI Entrez Gene Database, 5989)

Link: http://www.ncbi.nlm.nih.gov/gene/5989
Set type: interacting protein
Association: protein-protein associations from low-throughput or high-throughput protein-protein interaction data
Measurement: association by data aggregation

Genes (517):
IPO5, BRD8, POLR3E, PRPF3, SRP72, DDX39B, YWHAE, KPNA2, UNC45A, DIAPH1, INTS6, NFIB, PTBP2, RPL22, PCNT, EIF4A1, RPL31, RANBP2, TUBGCP2, STK24, NUDT21, RFC3, CPSF3, RUVBL1, POLD1,
RFX5, SNX12, MAGEE2, SCYL2, GTF3C5, TMPO, ZC3HC1, TNFAIP2, RNF17, LAS1L, POLR3D, MED12, FAF1, SIN3A, TADA3, HNRNPH1, CWC15, BAZ1A, RFX2, TRIM28, EIF2B4, XPO5, BCLAF1, TRUB1, FASN,
DDX19A, MED12L, CHD8, DDB1, ELP1, CDC20, HNRNPA2B1, CLASP1, ELAVL1, GNB3, YLPM1, ARGLU1, CTNND1, SHROOM3, SPTAN1, RPL13, TMOD3, PRPF19, RAD50, MAP7, MRE11, HELLS, UBA5, TUBGCP4, MAGED1,
PSMC6, BTAF1, KANSL1, KIF21A, GCN1, SEC24C, CHD1L, UBL4A, SEC23A, PCBP2, TRIP13, SPEN, SYMPK, PSMC4, DCTN2, HDAC1, RBM17, CLINT1, CPSF2, HSPA8, SMC4, NUF2, DYNC1LI2, SMARCE1, AKAP8,
HIC2, PNN, CPSF7, TSG101, MAD1L1, SHC1, TIAL1, NRF1, BID, HNRNPM, BRD7, DOCK5, UBN1, SRSF4, EPB41L3, INTS3, TRRAP, UPF2, SF3A1, HSPB1, AURKB, MARK2, CKAP5, ACTR1A, SNX2,
COPA, SPTBN1, ARFIP1, DOCK8, EXOC7, DYNC1H1, SMARCAD1, DDX19B, KIF2C, COPG1, PRP4K, EIF3B, HIRA, DDX42, PHGDH, SRP68, PAK4, ACTB, ANAPC1, SMARCD1, HSPD1, USO1, KDM1A, UBE2S, STAG2,
PARVA, EIF4A3, THAP1, PARVB, KNL1, DIDO1, HSP90B1, TRIM21, CCT6A, PRPF8, DNM1L, PPP2R1A, UMPS, SCRIB, CCT8, GTF2I, SENP3, PPP1CA, HBS1L, BZW1, ARHGEF1, NBN, POLR1C, PTBP1, INTS1,
NCAPH, VPS33B, SUMO1, MSH2, ETF1, EIF2D, TAF5L, RALY, ITPK1, ABCF1, CTNNA1, PSMC2, COPB1, CDKN2AIP, TBL1XR1, TAF15, PPFIA1, EIF5B, HSP90AA1, UCHL5, EDC4, SOX2, SNRPD1, IQGAP1, SMARCC2,
MPP2, TANC2, AFG2A, RFC2, HNRNPF, NAT10, RUVBL2, FANCI, OXSR1, DDX5, ARHGEF2, HMGB1, NSUN5, NSF, RPS6KA4, PPM1D, TNPO1, MELK, DDX47, GOLGB1, EIF4A2, SMN2, CCT2, SRSF1, NFIX,
EIF3I, NELFB, RPL24, DDX3X, PUM1, TUBG1, BUB1B, CCT7, CDC5L, EPPK1, RPLP0, NCOR1, MSH6, CNOT1, RBM39, SMC2, TUBB, ILF2, PLK1, HSPA5, AHNAK, SMC3, ERAL1, KIF4A, RFX3,
TWF1, LRRC1, ABCF3, ARID1A, PICALM, PSMD11, TUBA4A, ECT2, U2AF1, PRCC, WDR33, NUP107, ABL1, SMC1A, USP10, RPS6KB2, LIMS1, PSMC1, NFKB2, SNRNP70, RACGAP1, SFI1, MAP2K7, VPS51, SMAD9,
XRN2, TLN1, CAPZA1, HSPA12A, RXRB, PLRG1, SF3A2, ERCC1, SMAD1, EHMT1, PSTPIP2, CDC73, MAP2K4, HIP1R, GATAD2A, ADD1, MVP, RBBP5, ERCC6L, U2AF2, RAVER1, HDLBP, PSMD2, AP1B1, DDX41,
HDAC2, EIF4G2, LRWD1, DEPDC7, ORC3, DDX6, MTA2, RANGAP1, ETV6, PLEC, HUWE1, UPF1, EIF2S3, NACC1, SART1, GSDME, HLTF, BUB3, USP24, RAD18, GTF3C2, CAPG, PFKM, RBM7, SRSF7,
PSMD13, CSE1L, RBM45, LMO7, VIM, GMPS, RBBP4, NCAPD2, CCT5, ADNP, HSP90AB1, PSMD3, NRG1, ANAPC7, VPS36, PDLIM7, PTBP3, SFPQ, COPG2, SNRPD3, DYNC1LI1, HNRNPU, GAPDH, EFTUD2, EHD4,
ROCK2, SF3B2, SMCHD1, FHOD1, SF3B1, NOTCH1, CCNB1, SMARCB1, GNAS, NIPBL, UBE2M, TCP1, RCOR1, CCT3, ZBTB7C, SSUH2, BCAS2, DMAP1, RNF32-DT, IPO7, NUP155, TPR, NPM1, MATR3, TUBA1C,
HIVEP2, SNW1, RFC4, LMNA, KPNB1, DSP, PSMC5, PSMD1, SUGT1, RBMX, NONO, IPO9, COPB2, EXOC2, MACF1, PSMC3, SNRPA, SNRNP200, CHEK1, COPS5, CDC23, ANXA7, ELF2, DDX39A, STAT3,
INTS8, MYBBP1A, CNOT3, LRRC40, GEMIN4, BUB1, SMAD4, NCOA3, EIF3G, VPS33A, NUP93, GTPBP1, RTCB, RIF1, EEF1A1, TRMT1L, GEMIN6, DDX17, BRD2, PRKDC, HAUS7, SEPTIN9, CUL1, CDK9, ACTR2,
ANAPC2, TARDBP, PKN2, NUDC, KIF11, PFKP, SUPT16H, SEH1L, RFC5, BRD4, SREK1, TPX2, MYH9, TUBB4B, GPS2, DTYMK, MYO15B, EHD1, ENAH, LENG9, PRPF6, SNRPE, STAB1, UBE2N, KHDRBS1,
SCAF8, EWSR1, SF3B3, PELO, YEATS4, PCBP1, SNRNP40, SRRM1, CDC27, SF3A3, SMARCC1, MTREX, FERMT1, HSPA6, CNOT12, CDC16, EXOC4, EXOSC10, DNM2, ZNF638, TLN2, GULP1, MED16, NFIC, ACTL6A,
RNF130, SNAPC4, WDR18, SMARCA5, TRAP1, PSMD12, U2SURP, NF1, CSTF3, NDC80, HNRNPK, SRP54, RBBP7, EXOC5, ORC2, EPS8L2, MED4, RBM4, MTA3, PARP1, CNOT10, RPS13, FEN1, NIBAN2, SNRPA1,
CARD10, CHERP, ANLN, SETX, THRAP3, DRG1, HNRNPC, WRNIP1, USP39, TUBGCP3, CCT4, MDN1, FANCD2, DNAJA1, ANXA11, ARCN1, FUS
